Organism: Mus musculus
Source: miEAA, GO Annotations indirect mature

microRNAs (72):
- mmu-let-7b-5p
- mmu-miR-10a-5p
- mmu-miR-10b-5p
- mmu-miR-1192
- mmu-miR-1195
- mmu-miR-1199-5p
- mmu-miR-124-3p
- mmu-miR-125a-5p
- mmu-miR-125b-5p
- mmu-miR-129-1-3p
- mmu-miR-129-2-3p
- mmu-miR-129-5p
- mmu-miR-136-5p
- mmu-miR-137-3p
- mmu-miR-149-5p
- mmu-miR-15a-5p
- mmu-miR-181a-5p
- mmu-miR-1892
- mmu-miR-1896
- mmu-miR-1949
- mmu-miR-214-3p
- mmu-miR-223-3p
- mmu-miR-26a-5p
- mmu-miR-26b-5p
- mmu-miR-290a-5p
- mmu-miR-292a-5p
- mmu-miR-298-5p
- mmu-miR-3089-5p
- mmu-miR-3091-5p
- mmu-miR-30a-5p
- mmu-miR-30c-5p
- mmu-miR-30e-5p
- mmu-miR-324-3p
- mmu-miR-329-3p
- mmu-miR-335-3p
- mmu-miR-339-5p
- mmu-miR-340-5p
- mmu-miR-34b-5p
- mmu-miR-362-3p
- mmu-miR-362-5p
- mmu-miR-3961
- mmu-miR-425-5p
- mmu-miR-466d-5p
- mmu-miR-466f-3p
- mmu-miR-466h-5p
- mmu-miR-466i-3p
- mmu-miR-466i-5p
- mmu-miR-466j
- mmu-miR-466k
- mmu-miR-466l-5p
- mmu-miR-466m-3p
- mmu-miR-466m-5p
- mmu-miR-466n-3p
- mmu-miR-466n-5p
- mmu-miR-466o-3p
- mmu-miR-495-3p
- mmu-miR-5120
- mmu-miR-5135
- mmu-miR-541-5p
- mmu-miR-574-5p
- mmu-miR-665-3p
- mmu-miR-669d-5p
- mmu-miR-669m-5p
- mmu-miR-709
- mmu-miR-742-3p
- mmu-miR-758-3p
- mmu-miR-7b-5p
- mmu-miR-804
- mmu-miR-875-5p
- mmu-miR-876-5p
- mmu-miR-9-5p
- mmu-miR-92a-3p

microRNA set: ribonucleoprotein complex binding (GO:0043021)
